Geographic tongue
Homo sapiens, Enrichr library Rare Diseases GeneRIF ARCHS4 Predictions

Set type: genes associated with a disease
Resource: https://www.ncbi.nlm.nih.gov/gene/about-generif

Genes (200):
PNRC1, EHD1, IL1A, IL10RA, APOC4-APOC2, PIK3R5, SLC2A2, LILRB4, PFKFB3, HLA-DMA, ACSL1, SOCS3, ADGRE2, NLRP3, RP11-12A2.1, IFIH1, GCH1, CASP5, SPHK1, CFB, SOD2, ATF5, LCP2, HLA-DPB1, CTSH,
TNF, TNFSF9, PIK3AP1, FCGRT, PILRA, CEBPB, ARG1, CCR5, BCL3, CD40, FCAMR, IER3, SOCS1, CD274, CXCL16, TSPAN33, P2RX7, ISG20, CD4, MAP3K8, SPSB1, CMPK2, OASL, XXBAC-BPG116M5.17, CFLAR,
TYMP, GBP4, ZC3H12A, RHBDF2, IRF5, IRF7, NOD2, HELZ2, TRAF1, SLAMF7, FLVCR2, USP12, GBP2, ACOD1, LACTB, CD83, FOLR2, GBP1, TNFAIP8, GADD45B, CCL3L3, CCL3, CCRL2, FFAR3, KMO,
INSIG1, SP100, ARHGEF10L, PLEKHO1, FMNL3, CLCF1, OGFR, NFKB2, ADORA2A, NFKB1, NIPAL4, PTGS2, DUSP5, AMPD3, PAH, DOT1L, AC013444.1, BCL2A1, ICAM1, OLR1, MAN2B1, EMILIN2, TNIP1, CXCL2, DUSP2,
LAPTM5, MMP19, SELENOP, CXCL8, TNFRSF1B, NFKBIZ, ABTB2, FTL, STX11, RNF19B, HLA-DMB, IL1RN, TNFAIP2, LAP3, GK, ARHGAP31, IL36G, HLA-DPA1, IL10, ADA2, DHX58, FGL1, FCGR2B, SHFL, TFEC,
HLA-DRB3, NFKBIE, TMEM106A, MYO1G, CCL3L1, IL27, MS4A7, COXFA4L3, LILRB5, CTSZ, SLC2A6, NINJ1, LILRB1, ADPRH, C1QA, SGPP2, TOM1, SBNO2, CXCL3, IFI35, CSF3, CD80, SIGLEC1, APOL6, PLAUR,
HLA-DRA, REL, C3AR1, PARP14, PIM3, IRAK2, GPR132, PLEK, C1QC, DRAM1, PARP10, TAP1, TLR2, C2, KYNU, FNIP2, RAB7B, SUSD6, SLC43A2, TNIP3, GRAMD1A, TNFRSF14, IL15RA, CD86, CREG1,
NEURL3, LGALS9, TICAM1, SLC15A3, MX1, IL1B, SQOR, OSCAR, SAMSN1, RELB, RILPL2, MSC, SLAMF1, CD68, MX2, SERPINB2, GPR84, METRNL, LILRB2, PML, CD163, ZNFX1, CH507-9B2.1, HLA-DQB1, SRC
